Organism: Homo sapiens
Source: Gene Ontology annotations
Aspect: molecular function
Evidence codes: IEA electronic annotation

Genes annotated directly (2):
- OGFR: enables, IEA
- OGFRL1: enables, IEA

GO term: opioid growth factor receptor activity
Combining with the opioid growth factor (OGF, met-enkephalin) and transmitting the signal across the nuclear membrane. Met-enkephalin is an endogenous opioid peptide that binds to opioid and opioid growth factor receptors, regulating tissue growth in a variety of cellular processes.
Identifier: GO:0140625
Synonyms: methionine enkephalin receptor activity
Parent terms: is a peptide receptor activity
